N-acetylneuraminate biosynthetic process
Sus scrofa, Gene Ontology annotations

The chemical reactions and pathways resulting in the formation of N-acetylneuraminate, the anion of 5-(acetylamino)-3,5-dideoxy-D-glycero-D-galacto-non-3-ulosonic acid.

Identifier: GO:0046380
Synonyms: N-acetylneuraminate anabolism; N-acetylneuraminate biosynthesis; N-acetylneuraminate formation; N-acetylneuraminate synthesis
Parent terms: is a N-acetylneuraminate metabolic process; is a amino sugar biosynthetic process; is a carboxylic acid biosynthetic process
Aspect: biological process
Evidence codes: IBA biological aspect of ancestor; IEA electronic annotation

Genes annotated directly (3):
- NANP (N-acetylneuraminic acid phosphatase): involved in, IBA; IEA
- GNE (glucosamine (UDP-N-acetyl)-2-epimerase/N-acetylmannosamine kinase): involved in, IEA
- NANS (N-acetylneuraminate synthase): involved in, IEA
